Relations of Homo sapiens ZNF33B in curated interaction databases, through Pathway Commons

ZNF33B interacts with CBX6 (IntAct) [PMID 21282530]; CUL3 (BioGRID) [PMID 35563538]; FMR1 (IntAct) [PMID 31413325]; HAP1 (BIND/IntAct/BioGRID/HPRD) [PMID 15383276, 16169070]; HNRNPL (BioGRID) [PMID 28611215]; MAGEA12 (IntAct/BioGRID) [PMID 25416956]; TRIM28 (IntAct/BioGRID) [PMID 28514442, 33961781]; ZHX1 (BIND/IntAct/BioGRID) [PMID 15383276].